Compound: clotrimazole
Species: Homo sapiens
Database: DSigDB
Evidence: ChEMBL activity

Targets (20):
- CDK1 (cyclin dependent kinase 1)
- THPO (thrombopoietin): Potency 12589.3 nM
- HIF1A (hypoxia inducible factor 1 subunit alpha): Potency 5011.9 nM
- CYP2C9 (cytochrome P450 family 2 subfamily C member 9): AC50 1000.0 nM; Potency 316.2 nM; Potency 1000.0 nM; AC50 316.23 nM
- CYP1A2 (cytochrome P450 family 1 subfamily A member 2): AC50 15848.9 nM; AC50 3981.07 nM
- CYP3A4 (cytochrome P450 family 3 subfamily A member 4): Potency 125.9 nM; AC50 125.89 nM; Potency 31.6 nM; Potency 50.1 nM
- NPSR1 (neuropeptide S receptor 1): Potency 7943.3 nM; Potency 5011.9 nM
- TSHR (thyroid stimulating hormone receptor): Potency 39810.7 nM
- NR1I3 (nuclear receptor subfamily 1 group I member 3)
- BAZ2B (bromodomain adjacent to zinc finger domain 2B): Potency 22387.2 nM
- CFL1 (cofilin 1)
- TP53 (tumor protein p53): Potency 25118.9 nM
- AVPR2 (arginine vasopressin receptor 2)
- MAPK1 (mitogen-activated protein kinase 1): Potency 25118.9 nM; Potency 22387.2 nM
- CYP2C19 (cytochrome P450 family 2 subfamily C member 19): AC50 10000.0 nM; Potency 10000.0 nM
- CYP2D6 (cytochrome P450 family 2 subfamily D member 6 (gene/pseudogene)): Potency 10000.0 nM; AC50 10000.0 nM
- CYTH2 (cytohesin 2)
- JUN (Jun proto-oncogene, AP-1 transcription factor subunit)
- KDM4A (lysine demethylase 4A): Potency 28183.8 nM
- CBX1 (chromobox 1): Potency 8.4 nM
